# lacrimoauriculodentodigital syndrome 2

Organism: Homo sapiens
Source: Rat Genome Database disease ontology annotations
Evidence codes: IAGP association of genotype and phenotype

A LADD syndrome that has material basis in heterozygous mutation in the tyrosine kinase domain of the FGFR3 gene on chromosome 4p16 and that is mainly affecting lacrimal glands and ducts, salivary glands and ducts, ears, teeth, and distal limb segments.

Genes annotated directly (1):
- FGFR3 (fibroblast growth factor receptor 3): IAGP from ClinVar; IAGP from OMIM; IAGP from ClinVar PMID:10053006; 4 more

Identifier: DOID:0081371
Synonyms: Lacrimo-auriculo-dento-digital syndrome 2; LADD2; LADD Syndrome 2
Parent terms: is a autosomal dominant disease; is a LADD syndrome
